# bulbus arteriosus

Organism: Danio rerio
Source: ZFIN single-gene phenotypes, by affected structure or process
Aspect: zebrafish anatomy

Multi-tissue structure that consists of three layers and through which the blood exits the heart. The bulbus arteriosus is a pear shaped chamber that functions as a capacitor, maintaining continuous blood flow into the gill arches.

Genes whose perturbation gives this phenotype (56):
- acana (aggrecan a): (morphology) y1Tg + MO2-acana ZDB-PUB-171008-3; (aplastic) y1Tg + MO2-acana ZDB-PUB-171008-3
- bcl9 (BCL9 transcription coactivator): (canonical Wnt signaling pathway involved in heart development decreased occurrence) bcl9<zh714/zh714>; ia5Tg ZDB-PUB-181028-1; (decreased amount) bcl9<zh714/zh714>; ia5Tg ZDB-PUB-181028-1; (decreased size) bcl9<zh714/zh714>; pd24Tg; zh705Tg ZDB-PUB-181028-1
- cadm4 (cell adhesion molecule 4): (elongated) WT + MO1-cadm4 ZDB-PUB-140513-6; (elongated) WT + MO2-cadm4 ZDB-PUB-140513-6; (elongated) WT + MO3-cadm4 ZDB-PUB-140513-6; 1 more
- chd7 (chromodomain helicase DNA binding protein 7): (shape) chd7<sr5/+>; el818Tg; hu7185Tg; ncv22Tg; zf384Tg ZDB-PUB-221227-3; (decreased width) chd7<sr5/sr5>; el818Tg; hu7185Tg; ncv22Tg; zf384Tg ZDB-PUB-221227-3; (elongated) chd7<sr5/sr5>; el818Tg; hu7185Tg; ncv22Tg; zf384Tg ZDB-PUB-221227-3
- cxcr4a (C-X-C motif chemokine receptor 4a): (lymphangiogenic sprout decreased amount) cxcr4a<um20/um20>; nz101Tg ZDB-PUB-191110-11; (lymphangiogenic sprout variability of count) cxcr4a<um20/um20>; nz101Tg ZDB-PUB-191110-11
- dhfr (dihydrofolate reductase): (morphology) WT + MO1-dhfr + MO3-dhfr ZDB-PUB-111129-31
- eif3ba (eukaryotic translation initiation factor 3, subunit Ba): (malformed) eif3ba<la024215Tg/la024215Tg> ZDB-PUB-130710-52; (cylindrical) eif3ba<la024215Tg/la024215Tg> ZDB-PUB-130710-52
- elna (elastin a): (anatomical region dysplastic) elna<sa12235/+> ZDB-PUB-230706-52; (decreased contractility) WT + MO1-elna ZDB-PUB-231218-21
- elnb (elastin b): (decreased contractility) WT + MO1-elnb ZDB-PUB-231218-21; (cardiac muscle cell mislocalised) WT + MO1-elnb ZDB-PUB-231218-21; (heart contraction decreased duration) WT + MO1-elnb ZDB-PUB-231218-21; 1 more
- enpp1 (ectonucleotide pyrophosphatase/phosphodiesterase 1): (calcified) enpp1<hu4581/hu4581> ZDB-PUB-140608-4
- exoc5 (exocyst complex component 5): (constricted) exoc5<sa23168/sa23168> ZDB-PUB-190808-9; (constricted) exoc5<uab3/uab3> ZDB-PUB-190808-9
- fabp3 (fatty acid binding protein 3, muscle and heart): (morphology) WT + MO1-fabp3 ZDB-PUB-130722-4
- flt4 (fms related receptor tyrosine kinase 4): (lacks parts or has fewer parts of type bulbus arteriosus lymph vessel) flt4<um203/um203>; nz101Tg ZDB-PUB-191110-11; (lymphangiogenic sprout decreased amount) flt4<um203/um203>; nz101Tg ZDB-PUB-191110-11
- fosl2 (FOS like 2, AP-1 transcription factor subunit): (smooth muscle absent) fosl2<fb15/fb15> ZDB-PUB-160107-8; (muscle precursor cell increased amount) fosl2<fb16/fb16>; f1Tg; fb7Tg ZDB-PUB-160107-8
- foxc1a (forkhead box C1a): (shortened) foxc1a<nju19/nju19> ZDB-PUB-171123-5
- furina (furin, paired basic amino acid cleaving enzyme a): (swollen) furina<pku338/pku338> ZDB-PUB-211009-4; (nitric oxide biosynthetic process decreased process quality) furina<pku336/pku336> ZDB-PUB-211009-4; (swollen) furina<pku336/pku336> ZDB-PUB-211009-4; 1 more
- gata1a (GATA binding protein 1a): (absent) gata1a<m651/m651> ZDB-PUB-171024-9
- gdf3 (growth differentiation factor 3): (absent) gdf3<fb20a/fb20a> ZDB-PUB-180802-10
- gmds (GDP-mannose 4,6-dehydratase): (vascular associated smooth muscle cell decreased amount) gmds<nfl2/nfl2>; ca2Tg (AB) ZDB-PUB-210818-1; (vascular associated smooth muscle cell decreased distribution) gmds<nfl2/nfl2> (AB) ZDB-PUB-210818-1
- hdac1 (histone deacetylase 1): (smooth muscle absent) hdac1<nl18/nl18> ZDB-PUB-190516-21; (decreased amount) hdac1<nl18/nl18>; hsc6Tg ZDB-PUB-190516-21; (decreased distribution) hdac1<nl18/nl18>; hsc6Tg ZDB-PUB-190516-21; 1 more
- hey2 (hes related family bHLH transcription factor with YRPW motif 2): (cell population proliferation increased occurrence) hey2<hsc25/hsc25>; fb7Tg ZDB-PUB-181026-14; (cell population proliferation increased occurrence) fb7Tg + MO2-hey2 ZDB-PUB-181026-14; (cardiac muscle cell increased amount) hey2<hsc25/hsc25> ZDB-PUB-181026-14; 1 more
- hhatla (hedgehog acyltransferase like, a): (distended) WT + MO1-hhatla ZDB-PUB-201020-4
- ids (iduronate 2-sulfatase): (increased amount) ia4Tg + MO1-ids ZDB-PUB-170324-4
- igf2a (insulin like growth factor 2a): (morphology) AB + MO1-igf2a ZDB-PUB-090921-16
- igf2b (insulin like growth factor 2b): (morphology) AB + MO3-igf2b ZDB-PUB-090921-16
- isl2b (ISL LIM homeobox 2b): (decreased amount) isl2b<uhm1/uhm1> ZDB-PUB-170121-4
- kif20a (kinesin family member 20A): (decreased size) WT + MO1-kif20a ZDB-PUB-180123-13
- kl (klotho): (calcified) kl<zf3212/zf3212> (TU) ZDB-PUB-190912-13; (osteoclast increased amount) kl<zf3212/zf3212> (TU) ZDB-PUB-190912-13; (mislocalised) kl<zf3212/zf3212> (TU) ZDB-PUB-190912-13
- klf2a (KLF transcription factor 2a): (decreased amount) klf2a<ig4/ig4> ZDB-PUB-171024-9; (endocardial cushion decreased amount) klf2a<ig4/ig4>; um14Tg ZDB-PUB-190917-1
- krit1 (KRIT1 ankyrin repeat containing): (increased size) krit1<ty219c/ty219c> ZDB-PUB-970210-25
- leo1 (LEO1 component of Paf1/RNA polymerase II complex): (collapsed) leo1<la1186/la1186> ZDB-PUB-100302-4
- ltbp3 (latent transforming growth factor beta binding protein 3): (lacks all parts of type smooth muscle myoblast) WT + MO2-ltbp3 ZDB-PUB-110609-24
- med12 (mediator complex subunit 12): (absent) med12<t25870/t25870> ZDB-PUB-180724-6
- mef2cb (myocyte enhancer factor 2cb): (aplastic) twu26Tg + MO2-mef2cb ZDB-PUB-120706-11; (decreased size) WT + MO1-mef2cb ZDB-PUB-110511-7
- myh6 (myosin, heavy chain 6, cardiac muscle, alpha): (increased length) myh6<dhu423/+> ZDB-PUB-121030-7
- ndufa7 (NADH:ubiquinone oxidoreductase subunit A7): (elongated) WT + MO1-ndufa7 ZDB-PUB-201002-204
- nr2f1a (nuclear receptor subfamily 2, group F, member 1a): (smooth muscle cell mislocalised) nr2f1a<ci1017/ci1017> (AB/TL) ZDB-PUB-230908-61
- pak1 (p21 protein (Cdc42/Rac)-activated kinase 1): (morphology) WT + MO2-pak1 ZDB-PUB-140516-11
- pbx4 (pre-B-cell leukemia transcription factor 4): (smooth muscle spatial pattern) pbx4<b557/b557> (AB) ZDB-PUB-160116-5; (cardiac muscle cell increased amount) pbx4<b557/b557> ZDB-PUB-200226-3
- piezo1 (piezo type mechanosensitive ion channel component 1 (Er blood group)): (smooth muscle tissue development decreased process quality) piezo1<sa12608/sa12608>; zf495Tg ZDB-PUB-190917-1; (endocardial cushion increased amount) piezo1<sa12608/sa12608>; ig11Tg ZDB-PUB-190917-1; (vascular smooth muscle decreased amount) piezo1<sa12608/sa12608>; zf495Tg ZDB-PUB-190917-1
- piezo2a (piezo-type mechanosensitive ion channel component 2a): (decreased width) WT + MO1-piezo2a ZDB-PUB-200422-37; (decreased amount) WT + MO1-piezo2a ZDB-PUB-200422-37; (decreased width) mmr2Tg; y1Tg + MO1-piezo2a ZDB-PUB-200422-37
- pkd2 (polycystic kidney disease 2): (endocardial cushion decreased amount) pkd2<tc321/tc321>; ig11Tg ZDB-PUB-190917-1
- popdc1 (popeye domain cAMP effector 1): (decreased width) AB + MO1-popdc1 ZDB-PUB-200828-5; (decreased size) AB + MO1-popdc1 ZDB-PUB-200828-5; (decreased width) y1Tg + MO1-popdc1 ZDB-PUB-200828-5; 1 more
- ptprz1b (protein tyrosine phosphatase receptor type Z1b): (lumen increased size) ptprz1b<aa65/aa65>; ia5Tg; s843Tg (AB) ZDB-PUB-211116-6; (decreased distribution) ptprz1b<aa65/aa65>; ia5Tg; s843Tg (AB) ZDB-PUB-211116-6; (increased distribution) ptprz1b<aa65/aa65>; ia5Tg; s843Tg (AB) ZDB-PUB-211116-6; 2 more
- rbx1 (ring-box 1, E3 ubiquitin protein ligase): (elongated) rbx1<bns148/bns148>; ci1Tg ZDB-PUB-210808-13
- robo4 (roundabout, axon guidance receptor, homolog 4 (Drosophila)): (decreased functionality) robo4<jh176/jh176> ZDB-PUB-190425-23
- sap130a (Sin3A associated protein 130 a): (increased length) sap130a<pt32a/pt32a>; pt40aTg ZDB-PUB-230915-63; (increased area) sap130a<pt32a/pt32a> ZDB-PUB-230915-63; (has extra parts of type cell) sap130a<pt32a/pt32a>; pt40aTg ZDB-PUB-230915-63
- sema3fb (sema domain, immunoglobulin domain (Ig), short basic domain, secreted, (semaphorin) 3Fb): (increased amount) ox185Tg + CRISPR5-sema3fb + CRISPR6-sema3fb ZDB-PUB-200225-23
- skia (SKI proto-oncogene a): (amorphous) WT + MO2-skia ZDB-PUB-121010-38
- slc4a1a (solute carrier family 4 member 1a (Diego blood group)): (increased size) slc4a1a<tr265/tr265> ZDB-PUB-090814-13
- tbx1 (T-box transcription factor 1): (decreased length) tbx1<tm208/tm208> ZDB-PUB-130410-19; (immature) tbx1<tm208/tm208> ZDB-PUB-130410-19; (smooth muscle morphology) tbx1<tm208/tm208> ZDB-PUB-130410-19; 1 more
- tgfbr1a (transforming growth factor, beta receptor 1 a): (lumen dilated) tgfbr1a<bns329/bns329>; s843Tg ZDB-PUB-211006-6; (anatomical space dilated) tgfbr1a<bns329/bns329>; s843Tg ZDB-PUB-211006-6; (decreased amount) tgfbr1a<bns329/bns329>; s843Tg ZDB-PUB-211006-6
- tnnt2a (troponin T type 2a (cardiac)): (endocardial cushion spatial pattern) ig11Tg; ubs10Tg + MO1-tnnt2a ZDB-PUB-190917-1; (vascular smooth muscle decreased amount) zf495Tg + MO1-tnnt2a ZDB-PUB-190917-1; (lacks all parts of type ventriculo bulbo valve) um14Tg + MO1-tnnt2a ZDB-PUB-190917-1; 5 more
- vegfc (vascular endothelial growth factor c): (lymphangiogenic sprout decreased amount) vegfc<um18/+>; nz101Tg ZDB-PUB-191110-11; (lymphangiogenic sprout decreased length) vegfc<um18/+>; nz101Tg; y1Tg ZDB-PUB-191110-11; (lymphangiogenic sprout decreased amount) vegfc<um18/+>; nz101Tg; y1Tg ZDB-PUB-191110-11
- wdr62 (WD repeat domain 62): (torsioned) WT + MO2-wdr62 ZDB-PUB-220710-15
- yap1 (Yes1 associated transcriptional regulator): (cardiac muscle cell mislocalised) WT + MO7-yap1 ZDB-PUB-231218-21

Further genes annotated to more specific terms (4):
hoxa1a, hoxb1b, notch1b, rad21a

Identifier: ZFA:0000173
Synonyms: cardiac outflow tract; outflow tract; truncus
Parent terms: is a anatomical entity; is a multi-tissue structure; part of heart
Child terms with annotated genes: ventriculo bulbo valve (8); bulbus arteriosus lymph vessel (1)
